Organism: Homo sapiens
Source: Harmonizome dataset CCLE Cell Line Gene CNV Profiles
Set type: cell line
Association: gene-cell line associations by copy number variation of gene across cell lines
Measurement: copy number variation by microarray

High copy number (741):
KHDRBS2, RNU6-35P, KIT, HCFC2, NFYB, ZNF221, ZNF226, ZNF222, ZNF223, ZNF284, ZNF155, ZNF234, ZNF225, LOC100379224, ZNF224, LOC100505715, ZNF45, ZNF404, EID3, SRRM5, ZNF576, ETHE1, ZNF575, CADM4, ZNF428,
IRGC, PLAUR, ZNF283, PINLYP, IRGQ, XRCC1, PHLDB3, LYPD3, ZNF230, TEX101, PRG1, CD177, CRYBA1, SMG9, KCNN4, LYPD5, PSG2, TMEM91, B9D2, EXOSC5, CXCL17, LIPE, CNFN, CIC, PAFAH1B3,
PRR19, MEGF8, TMEM145, CYP2A13, CYP2F1, CYP2G1P, PSG7, NUFIP2, MIR4523, TAOK1, ZNF233, PSG11, ZNF227, PSG9, PTCH1, B3GNT8, BCKDHA, ERICH4, DMAC2, CEACAM7, GSK3A, ERF, ZNF526, ZNF574, GRIK5,
DEDD2, MIR4323, LOC100505622, POU2F2, ZNF112, ZNF235, AXL, TGFB1, HNRNPUL1, CCDC97, CYP2S1, CEACAM1, CD79A, ARHGEF1, LYPD4, DMRTC2, RPS19, CEACAM8, RABAC1, ATP1A3, CYP2B6, PSG6, MIA, EGLN2, RAB4B-EGLN2,
MIA-RAB4B, RAB4B, MYO18A, PSG3, CEACAM5, NUMBL, COQ8B, SRD5A3-AS1, TMEM165, ITPKC, ACTMAP, CLOCK, SNRPA, PSG1, CEACAM3, ZNF180, CEACAM21, CEACAM4, CYP2A6, ZNF229, PSG4, CEACAM20, NMU, PDCL2, LOC284344,
SRD5A3, KDR, CLASRP, PPP1R37, GEMIN7, TRAPPC6A, ZNF296, NKPD1, CEACAM6, PSG5, CYP2B7P, CEACAM22P, PCAT19, IGSF23, CCND2, DIAPH2, PSG8, TXNRD1, RELB, APOC1P1, APOC4, APOC4-APOC2, APOC2, CLPTM1, BLVRB,
CYP2A7, MIR4531, SERTAD3, APOC1, PVR, ZNF829, LTBP4, DDX4, SERTAD1, PRX, HIPK4, PLD3, APOE, OR4A15, CEACAM19, CEACAM16, MIER3, SETD9, SURF4, SNORD36C, SURF1, SNORD24, SURF2, MED22, SNORD36A,
REXO4, STKLD1, ADAMTS13, RPL7A, SNORD36B, SHKBP1, ZNF345, LINC00662, MYMK, CACFD1, SLC2A6, FAM163B, ADAMTSL2, PPCS, C1orf210, C19orf47, MIR641, TTC9B, CCNP, NECTIN2, TOMM40, TRIM51HP, OR4A16, MIR4669, TRIM48,
ESM1, GZMA, MIR5581, MEAF6, ZC3H12A, NATD1, TMEM11, SLC38A9, LITATS1, IL6ST, AKT2, BCAM, CBLC, BCL3, ZNF567, ZNF790-AS1, ZNF790, DBH, LOC728752, SURF6, ZNF568, IL31RA, USP22, ZNF260, CCDC144NL,
KRT34, ZMYND12, PPIH, CCDC30, YBX1, SVBP, ERMAP, CLDN19, LOC100129924, C1orf50, ZNF691, P3H1, SLC2A1-DT, TMEM125, LRFN3, TYROBP, HCST, SPTBN4, MAP3K10, GZMK, GPX8, DHRS7B, MIR449B, CDC20B, MIR449A,
MIR449C, ZNF420, APLP1, NFKBID, KIRREL2, NPHS1, ANKRD55, CCNO, MCIDAS, ZNF850, KCNJ12, KCNJ18, ZNF566, RSPO1, SARDH, FCN1, MIR3689A, MIR3689F, MIR3689E, MIR3689D2, FCN2, MIR3689C, MIR3689B, MIR3689D1, MAP3K1,
ZNF573, ZNF565, ZNF146, ZNF382, LOC100289650, ZNF461, ARHGAP33, TSLIG3C, RASGRP4, RIMKLA, MTREX, CDC20, ELOVL1, MIR5687, SLC2A1, RNF138P1, MTF1, YRDC, MANEAL, C1orf122, PLPP1, LINC01343, CLIP3, ALKBH6, SDHAF1,
SYNE4, GPBP1, FFAR3, SPAG16, CFAP144, EBNA1BP2, CFAP57, MAP2K3, EIF3K, MAP4K1, LOC644189, ZFP82, LGALS4, BRD3OS, BRD3, RNU6ATAC, DNALI1, SNIP1, DHX29, PIPOX, LOC401557, COX7A1, OLFM1, PROSER3, LIN37,
HSPB6, IGFLR1, U2AF1L4, PSENEN, EPHA10, PRODH2, GNL2, CDCA8, AIRIM, WDR87, ZFP30, LOC644554, ZNF571, LOC100631378, FBL, ZNF607, ZNF781, ZNF529, PSG10P, GUCA2A, GUCA2B, FOXJ3, GGN, SPRED3, PSMD8,
RYR1, MPL, TIE1, MIR3659, INPP5B, THAP8, RINL, HNRNPL, CAPN12, LGALS7B, LGALS7, ECH1, MIR4732, MIR144, MIR451A, MIR451B, SEZ6, WDR5, TIMM50, SUPT5H, DLL3, LOC100129935, SELENOV, EID2B, EID2,
LGALS13, POLR2I, TBCB, CAPNS1, LOC284412, ZNF585B, ZNF383, ZNF585A, KMT2B, FBXO17, MRPS12, SARS2, PAEP, PPP1R26, PPP1R26-AS1, OBP2A, LCN1, PIERCE1, CCER2, NFKBIB, SIRT2, MRPS2, ZNF546, PSMC4, ZNF780A,
KRTDAP, DMKN, ZNF780B, LOC100506469, TMEM147, GAPDHS, SBSN, ZNF571-AS1, ZNF540, ZNF570, ZNF793, LGALS14, LEUTX, DYRK1B, CLC, FBXO27, MIR602, COL5A1, LGALS17A, C19orf33, YIF1B, KCNK6, CATSPERG, DPF1, PPP1R14A,
LGALS16, SPINT2, EDN2, EHMT1, POU3F1, UTP11, FHL3, SF3A3, ACTN4, TMEM250, FLOT2, DHRS13, ERAL1, PHF12, ZBTB32, UPK1A, UPK1A-AS1, ETV2, COX6B1, KCNT1, SOHLH1, LCN9, GLT6D1, NACC2, LINC01502,
HSPB3, RPS16, PLEKHG2, HAUS5, RBM42, WDR62, ACP7, FAM222B, RXRA, CAMSAP1, FFAR2, TUBBP5, SNAPC4, ATP4A, ZNF875, ENTR1, PMPCA, CARD9, DNLZ, ENTPD8, NSMF, NOXA1, HIVEP3, ZMYND19, SIPA1L3,
ARRDC1, ARRDC1-AS1, PAK4, UBAC1, LOC100134317, GARRE1, KCTD15, NCCRP1, SYCN, C9orf163, LOC100128682, ZNF569, NRARP, ZNF527, SEC16A, INPP5E, LINC03103, SNX18, LHX3, TTTY22, EDF1, PHPT1, MAMDC4, IFNL2, LSM14A,
PDCD5, PDCD2L, FAAP24, CEP89, NUDT19, RGS9BP, ANKRD27, GPI, LRRC26, MIR3621, ZNF302, GMFG, LRFN1, DPH7, MRPL41, ZFP36, MIR4530, MED29, PAF1, SAMD4B, CHST8, LINC02907, CEBPG, PEPD, MIR581,
ZNF792, GRAMD1A, SCN1B, HPN, FXYD3, TMEM203, TUBB4B, SLC34A3, CYSRT1, ANAPC2, RNF224, SSNA1, CIMIP2A, RNF208, NDOR1, TPRN, FXYD7, LGI4, FXYD1, HPN-AS1, FAM187B, MIR5196, FFAR1, CD22, USF2,
HAMP, LINC00904, LCN8, C8G, LCN12, FBXW5, MIR4479, LOC400684, TRAF2, IFNL3, MIR4292, AJM1, CEBPA-DT, CEBPA, WTIP, SCGB1B2P, SCGB2B2, UBA2, SCGB2B3P, IFNL1, ZNF507, LINC00665, LOC400685, RHPN2, FXYD5,
GPATCH1, VAV2, STPG3, STPG3-AS1, NELFB, LSR, RRAGC, MYCBP, MAG, TOR4A, CLIC3, PAXX, LCNL1, PTGDS, DPP7, ARL4C, MAN1B1, ZNF30, FCGBP, TDRD12, LCN15, SNHG7, DIPK1B, LOC100128593, LCN6,
LCN10, SNORA17B, SNORA17A, PNPLA7, SLC7A9, SLC7A10, LRP3, SLIT3, ZNF599, ZNF181, GRIN1, RABL6, UQCRFS1, CCDC183-AS1, TMEM141, CCDC183, ZFP14, MIR4269, TSHZ3, GJA9, GJA9-MYCBP, MIR4449, SNORA26, DANCR, ERVMER34-1,
MIR30C1, MIR30E, MIR126, EGFL7, AGPAT2, MIR4674, MAN1B1-DT, LINC02908, NPDC1, SAPCD2, ABCA2, FUT7, ENTPD2, UAP1L1, NDUFA10, NFYC-AS1, SGCB, DPY19L3, LOC150935, LRRC66, LINC01618, RASL11B, PP14571, MIR149, MIR2467,
C19orf12, MGC16025, RIMS3, AKIRIN1, NDUFS5, MACF1, SCMH1, SLFNL1-AS1, CTPS1, SLFNL1, MTERF4, MIR4786, PRR21, OR6B3, OR6B2, COPS9, OTOS, POP4, SPATA18, DCUN1D4, DUSP28, LOC200772, LOC100505835, LINC00906, RBFOX1,
RNPEPL1, CAPN10, GPR35, WDR88, MOCS2, LOC257396, ACKR3, PPP1R7, GPC1, ANKMY1, USP46, GBX2, PLEKHF1, RHBDL2, SEPTIN2, GPSM1, DKFZP434A062, MIR4441, NFYC, ZNF536, TWIST2, AGXT, MAB21L4, FLJ43879, SNED1,
AQP12B, FST, DRC11, ANO7, PASK, NDUFS4, HDLBP, ASB18, AGAP1, MIR4673, KCNQ4, CITED4, MIR5702, STK25, ASB1, ZNF684, QSOX2, VSTM2B, AQP12A, SH3BP4, SLC16A14, SP140, CACNA1B, RBM44, IFT54,
LRRFIP1, FARP2, LINC01107, RHBDD1, MIR4440, COL4A4, EXO5, NUTM2A-AS1, LOC646736, PELO, SP110, LOC284395, COL6A3, MIR4439, DNER, IRS1

Low copy number (594):
ADCY9, PATJ, LOC100129345, CCDC39, AKAP3, AGPAT4-IT1, MAP3K4, AGPAT4, QRICH1, ADAMTS3, PCDH7, NR1H4, FSTL3, TAF4, LINC01387, STAT1, LEO1, CDH4, CALN1, MYLK2, TPX2, MIR3193, ID1, COX4I2, BCL2L1,
HM13-AS1, LINC00028, MCTS2, TDRD3, HM13, DUSP15, FOXS1, HCK, HHAT, DEFB124, REM1, DEFB123, COMMD7, CCM2L, DCDC2, DEFB119, DEFB122, DEFB121, XKR7, TM9SF4, POFUT1, TSPYL3, PLAGL2, MAPRE1, PDRG1,
TTLL9, DEFB118, GUCY1A2, DEFB116, DEFB115, MC3R, BPIFB2, BPIFA4P, BPIFA2, ROMO1, NFS1, BPIFB6, BPIFB3, BPIFB1, BPIFA1, C20orf203, MIR548O2, RBM39, SUMO1P1, C20orf173, ZNF217, JAK1, ASXL1, KIF3B, DNMT3B,
RBM12, LOC149950, FAM209A, RTF2, FAM209B, GCNT7, CASS4, CSTF1, AURKA, MIMS2, CIMIP1, SNTA1, CDK5RAP1, ZNF341, PXMP4, SPAG4, CPNE1, ERGIC3, PFDN4, CEP250, GDF5, SACK1C, NORAD, TFAP2C, SALL4,
FCGR1CP, BPIFA3, ZFP64, SUN5, BPIFB4, SPO11, MTRNR2L3, CHMP4B, CBLN4, LRRC37A4P, ZBP1, PPP4R1L, NECAB3, C20orf144, ACTL10, E2F1, MMP24, EIF6, SCAND1, RBM38, EIF2S2, SNORD92, SNORD53, MIR4755, RALY,
ASIP, WDR43, AHCY, UQCC1, MIR4325, MIR4532, MIR3194, PMEPA1, PCK1, MAP1LC3A, TP53INP2, MIR644A, DYNLRB1, PIGU, NCOA6, CTCFL, CEBPB, SPATA2, TRERNA1, PHF20, MLLT10P1, PEDS1, PEDS1-UBE2V1, UBE2V1, DPM1,
KCNG1, MOCS3, MIR645, CBFA2T2, BCAS4, RIPOR3, PARD6B, PROCR, EDEM2, TRPC4AP, HMGB3P1, ACSS2, MIR499B, MIR499A, GSS, MYH7B, CNBD2, GNAS, MIR298, GNAS-AS1, MIR296, RAE1, AAR2, BMP7, EPB41L1,
NOL4L, CLIP4, PCARE, TRMT61B, SPDYA, STX16-NPEPL1, NPEPL1, STX16, RAB22A, ITCH, RNF114, LOC100506384, DOK5, CYP24A1, ADNP, NELFCD, LOC100505716, FRG1BP, PSMA7, HRH3, ADRM1, LAMA5, SNORD12B, SNORD12C, SNORD12,
ZFAS1, PPP1CB, APCDD1L, SLC9A8, PPP1R3D, FAM217B, SYCP2, ARFGEF2, MIR4533, FER1L4, EDN3, ATP5F1E, CTSZ, ZNF831, LSM14B, MTG2, ZNFX1, KCNB1, HELZ2, VAPB, DDX27, LINC00494, MIR646HG, CDH26, SOX18,
LKAAEAR1, RGS19, TCEA2, CSE1L, ATP9A, MIR941-1, MIR941-3, MIR941-4, MIR941-2, PRELID3B, SLMO2-ATP5E, TUBB1, TPD52L2, ABHD16B, PLB1, C20orf204, UCKL1, ZNF512B, PRPF6, MIR647, UCKL1-AS1, MIR1914, SAMD10, FOSL2, EIF2B4,
SNX17, GTF3C2-AS1, GCKR, FTH1P3, TRIM54, KRTCAP3, FNDC4, SLC30A3, ZNF513, UCN, DNAJC5G, IFT172, PPM1G, GTF3C2, MPV17, NRBP1, EMILIN1, KHK, PREB, PRR30, TCF23, CGREF1, ABHD1, OST4, SLC5A6,
SPATA31H1, ATRAID, OSBPL2, B4GALT5, CIMIP2C, CIB4, MYL9, RAB5IF, TGIF2, SLA2, TGIF2-RAB5IF, OR2T10, OR2T11, FNDC11, PTK6, SRMS, YPEL5, PPDPF, NPBWR2, OPRL1, DSN1, SS18L1, CENPA, MRPL33, CCDC121,
GPN1, MAPRE3, TMEM214, AGBL5, SUPT7L, SLC4A1AP, STMN3, BABAM2-AS1, TNFRSF6B, MIR1257, APCDD1L-DT, SNAI1, HAAO, MTA3, OXER1, ZGPAT, LIME1, SLC2A4RG, EEF1A2, PREX1, HECW1, PTPN1, TSHZ2, KCNK15, CCN5,
STAU1, DNAJC5, NDRG3, MIR3646, TTPAL, SLC35F6, KCNK3, SELENOI, TSLIG3A, PTGIS, RBKS, DLGAP4, HADHB, MIR558, NFATC2, NCOA3, LINC01260, LOC100131496, PKIG, SERINC3, COL20A1, ARFRP1, OSER1-DT, CHRNA4, MIR4326,
ARFGAP1, KCNQ2, FLJ16779, MIR124-3, YTHDF1, MIR3196, BIRC7, NKAIN4, ZFP36L2, LINC01126, GDAP1L1, FITM2, R3HDML, LCLAT1, DPYSL5, TOGARAM2, GAREM2, HADHA, MIR4263, RTEL1, RTEL1-TNFRSF6B, MYADML, ADGRF3, CABLES2, RBBP8NL,
RPS21, OSER1, MIR3616, LINC01056, LINC00029, ZMYND8, RIMS4, MTCL2, MYCN, MYCNOS, OGFR, MRGBP, ZNF512, MIR4765, SLC2A10, TP53RK, LOC100271832, DRC1, OTOF, EHD3, DPY30, YIPF4, NLRC4, SPAST, SLC30A6,
SULT6B1, CEBPZ, CEBPZOS, BHLHE23, CYRIA, PTRHD1, CENPO, LOC375196, TTI1, TMEM178A, TCFL5, DPH3P1, COL9A3, MIR133A2, QPCT, SLC35H1, ELMO2, ZNF663P, ZNF334, MKRN7P, OCSTAMP, SLC12A5, CDH22, CD40, NCOA5,
SLCO4A1-AS1, SLCO4A1, LINC00221, LBH, LOC100288911, LOC100287792, FEZ2, CYP1B1, TLDC2, ADIG, JPH2, PRKD3, ITSN2, GPATCH11, EIF2AK2, SULF2, ADA, RPRD1B, HNF4A, SRD5A2, PFN4, TP53I3, FKBP1B, SF3B6, TGM2,
HNRNPLL, SNORA71D, SNORA71B, SNORA60, SNHG17, SNORA71C, SNORA71E, SNORA71A, SNHG11, BPI, SDHAP2, RALGAPB, WFDC12, KCNS1, WFDC5, STK4, YWHAB, PI3, SEMG2, THUMPD2, CDKL4, GID8, SLC17A9, MROH8, WFDC9,
WFDC11, WFDC10A, UBE2C, LINC00659, EPPIN-WFDC6, EPPIN, TNNC2, SPINT3, WFDC6, WFDC13, WFDC10B, SLPI, RBPJL, SDC4, SYS1, TP53TG5, H2BC18, VSTM2L, LINC00489, SAMHD1, RAB10, L3MBTL1, KIF3C, SRSF6, MYBL2,
CRMA, MIR1-1, FAM228A, NDUFAF7, COX7A2L, MIR1301, KIAA1755, MORN2, DHX57, WDCP, MFSD2B, GEMIN6, SRSF7, STK4-DT, PABPC1L, SEMG1, MATN3, DIDO1, SLC13A3, PLTP, CTSA, PCIF1, SNX21, MMP9, RPN2,
NNAT, BLCAP, GHRH, MANBAL, GATA5, WFDC2, PIGT, MATN4, CTNNBL1, VIT, IFT52, GTSF1L, SACK1D, PPP1R16B, ACTR5, SLC32A1, TOX2, KCNG3, LOC388942, LINC02898, STRN, PKDCC, DTNB, POMC, DDX1,
LINC00954, TTC32, PCMTD2, DNAJC27, ARHGEF33, FAM228B, LOC388692, NCOA1, LAPTM4A, TOMM34, RHOB, MIR1-1HG, TENM3, NEURL2, ZSWIM1, SPATA25, DNTTIP1, WFDC3, ZSWIM3, ACOT8, ZNF335, SRC, DHX35, ASXL2, CDC42EP3,
CAPN14, HEATR5B, RDH14, ADCY3, DBNDD2, LBP, ATL2, LOC339568, POU6F2, BIRC6, ARHGAP40, XDH, GEN1, NT5C1B-RDH14, NT5C1B, RAD51AP2, MIR4757, OSR1, GDF7

Gene list: LXF289
